Gene list: HP_ELEVATED_CIRCULATING_ASPARTATE_AMINOTRANSFERASE_CONCENTRATION
Species: Homo sapiens
Database: MSigDB 2026.2.Hs, Human Phenotype Ontology
Description: Elevated circulating aspartate aminotransferase concentration. The concentration of aspartate aminotransferase (AST) in the blood circulation is above the upper limit of normal. []
Exact source: HP:0031956

Members (98):
AHCY AMACR APOB APOE ASL ATP6AP1 ATP7B B4GALT1 BAAT CAV3 COG7 COG8 CPT1A CPT2 CYP7B1 DEF6 DHDDS DNAJC19 DOCK2 DPYS EARS2 FHL1 GAA GALT GBA1
HADHA HADHB HMGCL HMGCR HMGCS2 HMOX1 IARS1 IFT56 IL27RA KIF12 KLF1 LARGE1 LDB3 LIPA LMNA LYN LYRM4 MARS1 MOGS MPV17 MRPL3 MRPL44 MRPS2 MYO5B NAXD
NEK8 NFS1 NPHP3 NR1H4 NSMCE2 OCRL OTC PACSIN3 PCK1 PCK2 PEPD PEX1 PEX14 PEX16 PEX2 PGM1 PIGL POLG2 PRKCD PSKH1 PSMB9 RC3H1 RRAGC RRM1 SC5D
SCO1 SEMA7A SLC22A5 SLC25A13 SLC2A2 SLC37A4 SLC51B SMPD1 SUCLG1 TANGO2 TMEM165 TRMT10C TWNK UBR1 UQCRB USP53 VMA12 VPS13A VPS33B VPS50 WDR83OS WRN XK
